Organism: Pseudomonas aeruginosa PAO1
Source: Gene Ontology annotations
Aspect: biological process
Evidence codes: IBA biological aspect of ancestor; IEA electronic annotation

Genes annotated directly (5):
- pdxA (4-hydroxythreonine-4-phosphate dehydrogenase): involved in, IEA; IBA
- pdxH (pyridoxine/pyridoxamine 5'-phosphate oxidase): involved in, IBA
- phzG1 (pyridoxamine 5'-phosphate oxidase): involved in, IBA
- epd (D-erythrose 4-phosphate dehydrogenase): involved in, IEA
- phzG2 (pyridoxamine 5'-phosphate oxidase): involved in, IBA

Further genes annotated to more specific terms (2):
- pdxB (erythronate-4-phosphate dehydrogenase)
- pdxY (pyridoxamine kinase)

GO term: pyridoxal 5'-phosphate biosynthetic process
The chemical reactions and pathways resulting in the formation of pyridoxal phosphate, pyridoxal phosphorylated at the hydroxymethyl group of C-5, the active form of vitamin B6.
Identifier: GO:0042823
Synonyms: active vitamin B6 biosynthesis; active vitamin B6 biosynthetic process; pyridoxal phosphate anabolism; pyridoxal phosphate biosynthesis; pyridoxal phosphate formation; pyridoxal phosphate synthesis
Parent terms: is a vitamin B6 biosynthetic process; is a pyridoxal 5'-phosphate metabolic process; is a aldehyde biosynthetic process; is a organophosphate biosynthetic process
Child terms with annotated genes: pyridoxal 5'-phosphate salvage (1); 'de novo' pyridoxal 5'-phosphate biosynthetic process (1)
